Gene list: Lofgrens syndrome
Species: Homo sapiens
Database: Enrichr library DisGeNET
Set type: genes associated with a disease
Resource: https://www.disgenet.org

Genes (16):
- RBM45 (RNA binding motif protein 45)
- CCR2 (C-C motif chemokine receptor 2)
- CXCR4 (C-X-C motif chemokine receptor 4)
- HAVCR1 (hepatitis A virus cellular receptor 1)
- TNF (tumor necrosis factor)
- CCR5 (C-C motif chemokine receptor 5)
- ARHGEF5 (Rho guanine nucleotide exchange factor 5)
- CASR (calcium sensing receptor)
- IL17A (interleukin 17A)
- TRBV20OR9-2 (T cell receptor beta variable 20/OR9-2 (non-functional))
- HLA-DRB1 (major histocompatibility complex, class II, DR beta 1)
- BTNL2 (butyrophilin like 2)
- IL2 (interleukin 2)
- TGFB3 (transforming growth factor beta 3)
- TIMELESS (timeless circadian regulator)
- TGFB2 (transforming growth factor beta 2)
